AV node cell action potential
Homo sapiens, Harmonizome dataset GO Biological Process Annotations 2023

An action potential that occurs in an atrioventricular node cardiac muscle cell. (Gene Ontology, GO_0086016)

Link: http://amigo.geneontology.org/amigo/term/GO_0086016
Set type: biological process
Association: gene-biological process associations from curated gene annotations
Measurement: association by literature curation

Genes (7):
- CACNA1C (calcium voltage-gated channel subunit alpha1 C)
- CACNA1G (calcium voltage-gated channel subunit alpha1 G)
- CACNB2 (calcium voltage-gated channel auxiliary subunit beta 2)
- SCN10A (sodium voltage-gated channel alpha subunit 10)
- SCN4B (sodium voltage-gated channel beta subunit 4)
- SCN5A (sodium voltage-gated channel alpha subunit 5)
- TRPM4 (transient receptor potential cation channel subfamily M member 4)
